microRNA set: GO0032436 positive regulation of proteasomal ubiquitin dependent protein catabolic process
Species: Mus musculus
Database: miEAA, miRWalk GO mature

microRNAs (16):
mmu-miR-709, mmu-miR-149-5p, mmu-miR-15a-5p, mmu-let-7b-5p, mmu-miR-541-5p, mmu-miR-425-5p, mmu-miR-301b-3p, mmu-miR-205-5p, mmu-miR-223-3p, mmu-miR-34b-5p, mmu-miR-124-3p, mmu-miR-101a-3p, mmu-miR-122-5p, mmu-miR-19b-3p, mmu-miR-190a-5p, mmu-miR-9-5p
